Pathway: glutathione redox reactions I
Species: Homo sapiens
Database: HumanCyc, ConsensusPathDB

Genes (9):
- GPX1 (glutathione peroxidase 1)
- GPX2 (glutathione peroxidase 2)
- GPX3 (glutathione peroxidase 3)
- GPX4 (glutathione peroxidase 4)
- GPX5 (glutathione peroxidase 5)
- GPX6 (glutathione peroxidase 6)
- GPX7 (glutathione peroxidase 7)
- GPX8 (glutathione peroxidase 8 (putative))
- GSR (glutathione-disulfide reductase)
